LIG4
Homo sapiens, miEAA, miRTarBase mature

microRNAs (3):
hsa-miR-132-3p hsa-miR-16-5p hsa-miR-26b-5p
